Organism: Homo sapiens
Source: Harmonizome dataset TargetScan Predicted Conserved microRNA Targets
Set type: microRNA
Association: target gene-microRNA associations predicted using conserved miRNA seed sequences
Measurement: association by computational motif search

Genes (12):
AP3D1 CSF1 LSM5 HABP4 MATR3 TSHZ2 AAMP KMT5A GAS2L1 ST7L AAK1 WASF2

Gene set: hsa-miR-4681
Link: http://www.targetscan.org/cgi-bin/targetscan/vert_70/targetscan.cgi?mirg=hsa-miR-4681
